actin filament debranching
Caenorhabditis elegans, Gene Ontology annotations

An actin filament severing process that results in the removal of actin filament branches specifically at the branch points.

Identifier: GO:0071846
Parent terms: is a actin filament severing
Aspect: biological process
Evidence codes: IBA biological aspect of ancestor; IEA electronic annotation

Genes annotated directly (1):
- Y50D7A.10 (ADF-H domain-containing protein): involved in, IEA; IBA
